Organism: Homo sapiens
Source: miEAA, miRWalk GO mature

microRNAs (21):
hsa-miR-155-5p hsa-miR-124-3p hsa-miR-16-5p hsa-miR-122-5p hsa-miR-92a-3p hsa-miR-185-5p hsa-miR-103a-3p hsa-miR-132-3p hsa-miR-192-5p hsa-miR-128-3p hsa-let-7e-5p hsa-miR-30a-5p hsa-miR-335-5p hsa-let-7e hsa-miR-181a-5p hsa-miR-21-5p hsa-miR-34a-5p hsa-miR-215-5p hsa-miR-15a-5p hsa-miR-1301-3p hsa-miR-186-5p

microRNA set: GO0005110 frizzled 2 binding
